Organism: Homo sapiens
Source: GenCC gene-disease validity submissions

Genes (1):
- SDHD (succinate dehydrogenase complex subunit D): limited (autosomal dominant, G2P) PMID:12007193

Disease: intestinal cancer
Identifier: MONDO:0005814
